Organism: Aspergillus nidulans FGSC A4
Source: Gene Ontology annotations
Aspect: molecular function
Evidence codes: IBA biological aspect of ancestor

Genes annotated directly (1):
- ANIA_06707 (double-stranded DNA-dependent ATPase): enables, IBA

GO term: forked DNA-dependent helicase activity
Unwinding a DNA helix containing forked DNA, driven by ATP hydrolysis.
Identifier: GO:0061749
Parent terms: is a DNA helicase activity
